# small molecule transport: decreased (fructose)

Organism: Saccharomyces cerevisiae S288C
Source: Saccharomyces Genome Database phenotype annotations

Genes whose perturbation gives this phenotype (1):
- SNF3 (glucose sensor): null, classical genetics PMID:2046678

Parent terms: is a small molecule transport: decreased
